Organism: Homo sapiens
Source: Harmonizome dataset PhosphoSitePlus Substrates of Kinases
Set type: kinase
Association: substrate-kinase associations from low-throughput or high-throughput phosphoproteomics data
Measurement: association by data aggregation

Genes (2):
- SLC12A6 (solute carrier family 12 member 6)
- WNK1 (WNK lysine deficient protein kinase 1)

Set: WNK3
WNK lysine deficient protein kinase 3. This gene encodes a protein belonging to the 'with no lysine' family of serine-threonine protein kinases. These family members lack the catalytic lysine in subdomain II, and instead have a conserved lysine in subdomain I. This family member functions as a positive regulator of the transcellular Ca2+ transport pathway, and it plays a role in the increase of cell survival in a caspase-3-dependent pathway. Alternative splicing results in multiple transcript variants. [provided by RefSeq, May 2010] (NCBI Entrez Gene Database, 65267)
Link: http://www.ncbi.nlm.nih.gov/gene/65267
